Organism: Rattus norvegicus
Source: Rat Genome Database disease ontology annotations
Evidence codes: ISO sequence orthology

Genes annotated directly (1):
- H3f3a (H3.3 histone A): ISO from CTD PMID:24162739; ISO from ClinVar PMID:27993330

Disease: bone giant cell tumor
A benign giant cell tumor that results in the presence of multinucleated giant cells.
Identifier: DOID:4305
Synonyms: bone giant cell tumour; giant cell neoplasm of bone; giant cell tumor of bone; giant cell tumour of bone
Parent terms: is a benign giant cell tumor; is a Bone Tissue Neoplasms
